# negative regulation of regulatory ncRNA-mediated heterochromatin formation

Organism: Macaca mulatta
Source: Gene Ontology annotations
Aspect: biological process
Evidence codes: IBA biological aspect of ancestor

Any process that decreases the frequency, rate or extent of non-coding RNA-mediated heterochromatin formation.

Genes annotated directly (3):
- ERI3 (ERI1 exoribonuclease family member 3): involved in, IBA
- ERI2 (ERI1 exoribonuclease family member 2): involved in, IBA
- ERI1 (exoribonuclease 1): involved in, IBA

Identifier: GO:0060906
Synonyms: negative regulation of ncRNA-mediated heterochromatin formation; negative regulation of RNAi-mediated heterochromatin assembly
Parent terms: is a regulation of regulatory ncRNA-mediated heterochromatin formation; is a negative regulation of heterochromatin formation; is a negative regulation of gene silencing by regulatory ncRNA
Regulates: negatively regulates regulatory ncRNA-mediated heterochromatin formation
